Organism: Homo sapiens
Source: Enrichr library Virus-Host PPI P-HIPSTer 2020
Set type: human proteins that interact, or are predicted to interact, with a virus or viral protein
Resource: http://phipster.org/

Genes (48):
LILRB1, CBX5, HSP90AB1, TP53, YWHAB, TRIB3, STAT3, GZMH, VHL, YWHAZ, GRB2, STAT1, SQSTM1, CTNNB1, YWHAQ, TAP2, CD8A, MSN, TRAF2, ABL1, PLEC, EP300, BRCA1, SRC, B2M,
TARS1, ESR1, YWHAE, YWHAG, NPM1, CUL1, VCAM1, F2, SFN, ATM, CALR, BAG3, TERF2, FN1, YWHAH, CDK2, CSNK2A1, HSP90AA1, VCP, TERF1, TK1, APP, ELAVL1

Gene set: Norovirus GII/Hu/JP/2007/GII.P7_GII.14/Fukuoka/KK282 full_polyprotein 1..1697
